GO term: phosphatidylcholine intramembrane carrier activity
Species: Canis lupus familiaris
Database: Gene Ontology annotations
Description: Enables the transport of phosphatidylcholine from a region of a membrane to a different region on the same membrane.
Identifier: GO:0008525
Parent terms: is a intramembrane lipid carrier activity
Child terms with annotated genes: phosphatidylcholine floppase activity (4); phosphatidylcholine flippase activity (5)
Aspect: molecular function
Evidence codes: IBA biological aspect of ancestor; IEA electronic annotation

Genes annotated directly (6):
- A0A8I3PMR6: enables, IBA; IEA
- LOC119873296: enables, IEA
- PITPNA (phosphatidylinositol transfer protein alpha): enables, IBA; IEA
- PITPNB (phosphatidylinositol transfer protein beta): enables, IBA; IEA
- PITPNM2 (phosphatidylinositol transfer protein membrane associated 2): enables, IEA
- PITPNM3 (PITPNM family member 3): enables, IEA

Further genes annotated to more specific terms (9):
- ABCA1 (ATP binding cassette subfamily A member 1)
- ABCA7 (ATP binding cassette subfamily A member 7)
- ABCB1 (ATP binding cassette subfamily B member 1)
- ABCB4 (ATP binding cassette subfamily B member 4)
- ATP10A (ATPase phospholipid transporting 10A (putative))
- ATP10B (ATPase phospholipid transporting 10B (putative))
- ATP8B1 (ATPase phospholipid transporting 8B1)
- ATP8B4 (ATPase phospholipid transporting 8B4 (putative))
- LOC611901 (phospholipid-transporting ATPase FetA-like)
